positive regulation of SMAD protein signal transduction
Homo sapiens, miEAA, miRPathDB GO Biological process mature

microRNAs (11):
- hsa-miR-125b-5p
- hsa-miR-130a-3p
- hsa-miR-144-3p
- hsa-miR-146a-5p
- hsa-miR-199a-5p
- hsa-miR-27a-3p
- hsa-miR-27b-3p
- hsa-miR-29b-3p
- hsa-miR-34a-3p
- hsa-miR-4799-5p
- hsa-miR-574-3p
